Organism: Homo sapiens
Source: Enrichr library Reactome 2022
Set type: genes taking part in a curated pathway
Resource: https://reactome.org/download-data

Genes (11):
- CA1 (carbonic anhydrase 1)
- CA2 (carbonic anhydrase 2)
- CA4 (carbonic anhydrase 4)
- CYB5R1 (cytochrome b5 reductase 1)
- CYB5R2 (cytochrome b5 reductase 2)
- CYB5R4 (cytochrome b5 reductase 4)
- CYB5R5 (cytochrome b5 reductase 5 (putative))
- HBA1 (hemoglobin subunit alpha 1)
- MINDY4 (MINDY lysine 48 deubiquitinase 4)
- RHAG (Rh associated glycoprotein)
- SLC4A1 (solute carrier family 4 member 1 (Diego blood group))

Gene list: Erythrocytes Take Up Carbon Dioxide And Release Oxygen R-HSA-1237044
